Organism: Homo sapiens
Source: MSigDB 2026.2.Hs, GO biological process

Members (5):
- SMCP (sperm mitochondria associated cysteine rich protein)
- HYAL3 (hyaluronidase 3)
- TNP2 (transition protein 2)
- DKKL1 (dickkopf like acrosomal protein 1)
- ACR (acrosin)

Gene set: GOBP_PENETRATION_OF_ZONA_PELLUCIDA
penetration of zona pellucida
Exact source: GO:0007341
